Organism: Xenopus laevis
Source: Gene Ontology annotations
Aspect: biological process
Further genes annotated only to more specific terms: 347
Evidence codes: IEA electronic annotation; IMP mutant phenotype

Genes annotated directly (1):
- nr6a1.S (nuclear receptor subfamily 6 group A member 1 S homeolog): acts upstream of or within, IMP PMID:10349627

Genes annotated directly: acts upstream of or within, IEA (130):
agrn.S, alx4.L, alx4.S, celsr1.S, cer1.S, dand5.L, dand5.S, eif2b2.L, eif2b4.L, ereg.L, ereg.S, fgfr1.L, fgfr2.L, fgfr2.S, fgfr4.L, foxe1.L, foxe1.S, foxe3.L, foxe3.S, fzd3.L, fzd3.S, gdf1.S, gdf3.S, gdnf.L, gdnf.S,
gsc.L, gsc.S, hes5.10.L, hes5.10.S, hes5.2.L, hes5.2.S, hes5.3.L, hes5.3.S, hes5.4.L, hes5.4.S, hes5.5.L, hes5.5.S, hes5.6.L, hes5.6.S, hes5.7.L, hes5.7.S, hes5.8.L, hes5.8.S, hes5.9.L, hes5.9.S, hes5.L, hes5.S, hgf.L, hgf.S, hnf1b.L,
hnf1b.S, inhba.L, inhba.S, insm1.L, insm1.S, itf54.L, itf54.S, itgb1.S, lrp5.L, megf8.L, megf8.S, meis1.S, meis2.L, meis3.L, meis3.S, mkks.L, mkx.S, nkx2-1.L, nkx2-4.L, nkx2-4.S, ntrk3.L, nup133.L, pax1.S, pax2.L, pax3.L,
pax3.S, pax5.L, pax5.S, pax8.L, pax8.S, pax9.L, pbx1.L, pbx1.S, pbx2.L, pbx2.S, pbx3.L, pbx3.S, pknox1.L, pknox1.S, pknox2.L, pknox2.S, plxna2.L, plxna2.S, plxnd1.L, rbpj.L, rbpj.S, sall3.S, scn5a.L, scn5a.S, shh.L,
shh.S, six1.L, six1.S, six2.L, six2.S, slc2a10.S, slit2.S, tbc1d23.L, tbc1d23.S, tgif1.L, tgif1.S, tgif2.L, tgif2.S, tigd5.L, ube3a.L, ube3a.S, wdr11.L, wnt10a.L, wnt10a.S, wnt10b.L, wnt10b.S, wnt2.L, wnt2b.L, wnt3.L, wnt3a.L,
wnt3a.S, wnt7a.S, wnt7b.L, wnt7b.S, wnt7c.L

GO term: animal organ development
Development of a tissue or tissues that work together to perform a specific function or functions. Development pertains to the process whose specific outcome is the progression of a structure over time, from its formation to the mature structure. Organs are commonly observed as visibly distinct structures, but may also exist as loosely associated clusters of cells that work together to perform a specific function or functions.
Identifier: GO:0048513
Synonyms: development of an organ; organogenesis
Parent terms: is a animal gross anatomical part developmental process
Child terms with annotated genes: kidney development (56); brain development (70); sensory organ development (74); heart development (57); muscle organ development (26); gonad development (6); animal organ morphogenesis (97); respiratory tube development (5); lung development (5); pancreas development (16); biomineral tissue development (5); skin development (2); maintenance of animal organ identity (3); hematopoietic or lymphoid organ development (2); embryonic organ development (39); gland development (26); genitalia development (1); cartilage development (18); bone development (10); mesenchyme development (82)
